Organism: Homo sapiens
Source: miEAA, NPInter mature

microRNAs (71):
- hsa-miR-106a-3p
- hsa-miR-211-5p
- hsa-miR-892b
- hsa-miR-190b-5p
- hsa-miR-15a-3p
- hsa-miR-3179
- hsa-miR-376b-3p
- hsa-miR-582-3p
- hsa-miR-15b-3p
- hsa-miR-216a-3p
- hsa-miR-192-3p
- hsa-miR-4307
- hsa-miR-16-1-3p
- hsa-miR-1306-3p
- hsa-miR-545-3p
- hsa-miR-503-5p
- hsa-miR-34a-3p
- hsa-miR-4287
- hsa-miR-16-2-3p
- hsa-miR-195-3p
- hsa-miR-924
- hsa-miR-106b-3p
- hsa-miR-323b-3p
- hsa-miR-548c-3p
- hsa-miR-378a-3p
- hsa-miR-204-5p
- hsa-miR-4255
- hsa-miR-519d-3p
- hsa-miR-205-5p
- hsa-miR-1224-3p
- hsa-miR-326
- hsa-miR-664a-3p
- hsa-miR-567
- hsa-miR-124-3p
- hsa-miR-376a-3p
- hsa-miR-627-5p
- hsa-miR-103b
- hsa-miR-193b-3p
- hsa-miR-3154
- hsa-miR-193a-3p
- hsa-miR-497-3p
- hsa-miR-711
- hsa-miR-526b-3p
- hsa-miR-205-3p
- hsa-miR-646
- hsa-miR-93-3p
- hsa-miR-15b-5p
- hsa-miR-598-3p
- hsa-miR-629-3p
- hsa-miR-34c-5p
- hsa-miR-26b-3p
- hsa-miR-190a-5p
- hsa-miR-298
- hsa-miR-449b-3p
- hsa-miR-4299
- hsa-miR-424-3p
- hsa-miR-3198
- hsa-miR-513a-3p
- hsa-miR-32-3p
- hsa-miR-449a
- hsa-miR-335-3p
- hsa-miR-758-3p
- hsa-miR-3163
- hsa-miR-127-5p
- hsa-miR-1264
- hsa-miR-20b-3p
- hsa-miR-330-3p
- hsa-miR-215-5p
- hsa-miR-6838-5p
- hsa-miR-424-5p
- hsa-miR-338-3p

microRNA set: POLR3F
